Organism: Bos taurus
Source: Gene Ontology annotations
Aspect: molecular function
Evidence codes: IBA biological aspect of ancestor; IDA direct assay; IEA electronic annotation; ISS sequence or structural similarity

Genes annotated directly (7):
- B4GALT1 (beta-1,4-galactosyltransferase 1): enables, ISS
- CDK5R1 (cyclin dependent kinase 5 regulatory subunit 1): enables, IDA (occurs in brain) PMID:17491008
- EFHC1 (EF-hand domain containing 1): enables, IBA; IEA
- ENKD1 (enkurin domain containing 1): enables, ISS
- SPAST (spastin): enables, ISS; IEA
- TRAPPC14 (trafficking protein particle complex subunit 14): enables, IEA; IBA
- WASHC1 (WASH complex subunit 1): enables, IEA; ISS

Genes annotated directly: enables, IBA (4):
- FAM110C (family with sequence similarity 110 member C)
- TBCE (tubulin folding cofactor E)
- DNAL1 (dynein axonemal light chain 1)
- TBCEL (tubulin folding cofactor E like)

Genes annotated directly: enables, IEA (15):
TAOK1, DIP2B, CAV3, PACRG, FNTA, TBCB, NDEL1, ARL8B, FYN, HDAC6, WIPF3, SETD2, EML4, DLEC1, SNCA

Shown not to apply (1):
- CDK5R1 : enables, IDA PMID:17491008

GO term: alpha-tubulin binding
Binding to the microtubule constituent protein alpha-tubulin.
Identifier: GO:0043014
Synonyms: alpha tubulin binding
Parent terms: is a tubulin binding
